nucleus-vacuole junction
Candida albicans SC5314, Gene Ontology annotations

An organelle membrane contact site formed between the vacuole membrane and the outer nuclear membrane. In S. cerevisiae these contacts are mediated through direct physical interaction between Vac8p and Nvj1p.

Identifier: GO:0071561
Synonyms: nucleus-vacuole membrane contact site; NV junction; NVJ
Parent terms: is a organelle membrane contact site
Aspect: cellular component
Evidence codes: IBA biological aspect of ancestor

Genes annotated directly (1):
- VPS15 (ubiquitin-binding serine/threonine protein kinase): is active in, IBA
